GO term: cobalt ion transport
Species: Mus musculus
Database: Gene Ontology annotations
Description: The directed movement of cobalt (Co2+) ions into, out of or within a cell, or between cells, by means of some agent such as a transporter or pore.
Identifier: GO:0006824
Synonyms: cobalt transport
Parent terms: is a transition metal ion transport; is a monoatomic cation transmembrane transport
Aspect: biological process
Evidence codes: IDA direct assay; IEA electronic annotation; ISO sequence orthology; ISS sequence or structural similarity

Genes annotated directly (5):
- Slc41a2 (solute carrier family 41, member 2): involved in, IDA PMID:15809054
- Slc11a2 (solute carrier family 11 (proton-coupled divalent metal ion transporters), member 2): acts upstream of or within, IDA PMID:12724326; IDA PMID:16142913; IDA PMID:10942769; IDA PMID:12522007; 1 more | involved in, ISO
- Mmgt2 (membrane magnesium transporter 2): acts upstream of or within, IDA PMID:18057121
- Mmgt1 (membrane magnesium transporter 1): acts upstream of or within, IDA PMID:18057121
- Slc39a8 (solute carrier family 39 (metal ion transporter), member 8): involved in, ISS; ISO; IEA
